GO term: negative regulation of cardiac epithelial to mesenchymal transition
Species: Canis lupus familiaris
Database: Gene Ontology annotations
Description: Any process that stops or decreases the rate, frequency or extent of cardiac epithelial to mesenchymal transition, a transition where a cardiac epithelial cell loses apical/basolateral polarity, severs intercellular adhesive junctions, degrades basement membrane components and becomes a migratory mesenchymal cell.
Identifier: GO:0062044
Parent terms: is a negative regulation of epithelial to mesenchymal transition; is a regulation of cardiac epithelial to mesenchymal transition
Regulates: negatively regulates cardiac epithelial to mesenchymal transition
Child terms with annotated genes: negative regulation of epithelial to mesenchymal transition involved in endocardial cushion formation (1)
Aspect: biological process
Evidence codes: IEA electronic annotation

Genes annotated directly (1):
- NOG (noggin): involved in, IEA

Further genes annotated to more specific terms (1):
TGFB2
